Organism: Bos taurus
Source: Gene Ontology annotations (part 1 of 2)
Aspect: cellular component
Further genes annotated only to more specific terms: 493
Evidence codes: EXP inferred from experiment; IBA biological aspect of ancestor; IDA direct assay; IEA electronic annotation; IMP mutant phenotype; ISA sequence alignment; ISS sequence or structural similarity; TAS traceable author statement

Genes annotated directly (115):
- SCN2A (sodium voltage-gated channel alpha subunit 2): located in, IEA | is active in, IEA
- TP53 (tumor protein p53): located in, IDA PMID:21543511
- AVPR2 (arginine vasopressin receptor 2): located in, EXP PMID:7698346; EXP PMID:8257689; IEA | is active in, IBA
- KCNMA1 (potassium calcium-activated channel subfamily M alpha 1): located in, ISS; IEA; ISA PMID:8973172
- HCST (hematopoietic cell signal transducer): is active in, IEA; IBA
- CORO1B (coronin 1B): is active in, IBA | part of, IEA
- ACP3 (acid phosphatase 3): is active in, IBA | located in, ISS (part of growth cone; part of spinal cord; part of sensory neuron of dorsal root ganglion; part of pain receptor cell); IEA
- TMEM184A (transmembrane protein 184A): located in, IDA PMID:26769966; IEA
- HRH1 (histamine receptor H1): is active in, IBA | located in, IMP PMID:1722337; IEA
- SLC8A1 (solute carrier family 8 member A1): is active in, IBA | located in, EXP PMID:1416984; IEA; ISS
- TGM2 (transglutaminase 2): located in, IEA; ISS | part of, IEA
- GNG2 (G protein subunit gamma 2): located in, EXP PMID:12764189; TAS; IEA
- PTAFR (platelet activating factor receptor): located in, IDA PMID:11438398; IEA | is active in, IBA
- RAMP3 (receptor activity modifying protein 3): colocalizes with, IEA | located in, IEA
- TLR4 (toll like receptor 4): is active in, IBA | located in, EXP PMID:17559944; ISS; IEA
- SLC24A1 (solute carrier family 24 member 1): is active in, IBA | located in, TAS; IEA
- GUCA1B (guanylate cyclase activator 1B): located in, EXP PMID:7665624; IEA
- LDLR (low density lipoprotein receptor): is active in, IBA | located in, EXP PMID:6313699; IEA
- RAMP2 (receptor activity modifying protein 2): colocalizes with, IEA | located in, IEA
- DAG1 (dystroglycan 1): located in, TAS; IEA; ISS
- ADAM10 (ADAM metallopeptidase domain 10): is active in, IBA | located in, EXP PMID:10097139; EXP PMID:11481247; IEA
- ALDH7A1 (aldehyde dehydrogenase 7 family member A1): located in, IEA; ISS | is active in, ISS
- UNC93A (unc-93 homolog A): is active in, ISS; IBA | located in, IEA
- SLC4A4 (solute carrier family 4 member 4): is active in, IBA | located in, IDA PMID:11029313; ISS; IEA
- IZUMO1 (izumo sperm-oocyte fusion 1): is active in, IBA; IEA
- SCNN1B (sodium channel epithelial 1 subunit beta): is active in, IEA; IBA | located in, IEA
- ADGRG2 (adhesion G protein-coupled receptor G2): is active in, IBA; IEA
- KRT19 (keratin 19): part of, IEA
- LCK (LCK proto-oncogene, Src family tyrosine kinase): colocalizes with, IEA | located in, IEA
- RPE65 (retinoid isomerohydrolase RPE65): located in, EXP PMID:19805034; IEA
- ADCY1 (adenylate cyclase 1): is active in, IBA | located in, EXP PMID:19029295; IDA PMID:2022671; TAS; IEA
- ATP2B4: is active in, IBA | located in, EXP PMID:21187283; IEA
- P2RY1 (purinergic receptor P2Y1): is active in, IBA | located in, EXP PMID:7626079; ISS; IEA
- ITGA5 (integrin subunit alpha 5): located in, TAS; ISS; IEA
- NRXN3 (neurexin 3): located in, TAS
- ANXA2 (annexin A2): is active in, IBA | located in, TAS PMID:18597635
- ARRB1 (arrestin beta 1): is active in, IBA | located in, IDA PMID:10521508; IEA
- ACTN2 (actinin alpha 2): colocalizes with, IEA | is active in, IBA
- AAK1 (AP2 associated kinase 1): located in, EXP PMID:11877461; IEA
- SLC1A3 (solute carrier family 1 member 3): is active in, IBA | located in, EXP PMID:7723632; ISS; IEA
- SLC14A1 (solute carrier family 14 member 1): is active in, IBA | located in, IDA PMID:15845882; IMP PMID:22733730; IEA
- RHO (rhodopsin): is active in, IBA | located in, IDA PMID:22066464; ISS; IEA
- UPK1B (uroplakin 1B): located in, IDA PMID:12475947
- GNA14 (G protein subunit alpha 14): located in, TAS; IEA
- PRLR (prolactin receptor): located in, IDA (part of oocyte) PMID:25212395
- BFSP1 (beaded filament structural protein 1): located in, EXP PMID:7504675; EXP PMID:7588880; ISS; IEA
- LPL (lipoprotein lipase): located in, EXP PMID:2142941; IEA
- LRP1 (LDL receptor related protein 1): is active in, IBA | located in, IDA PMID:15226301; IEA
- MARCKS (myristoylated alanine rich protein kinase C substrate): is active in, IBA | located in, EXP PMID:8463217; IEA
- CCDC198 (coiled-coil domain containing 198): part of, IEA
- CALCRL (calcitonin receptor like receptor): is active in, IBA | located in, IDA PMID:15613468; ISS; IEA
- PDXP (pyridoxal phosphatase): colocalizes with, IEA; ISS | located in, ISS; IEA
- BEST2 (bestrophin 2): is active in, IBA | located in, IDA PMID:32251414; IEA
- SLC1A5 (solute carrier family 1 member 5): is active in, IBA | located in, EXP PMID:11997120; ISS; IEA
- GJA3 (gap junction protein alpha 3): located in, EXP PMID:8088962; ISS; IEA
- PTGER3 (prostaglandin E receptor 3): is active in, IBA | located in, EXP PMID:8396726; ISS; IEA
- GRK2 (G protein-coupled receptor kinase 2): located in, EXP PMID:12764189; IEA
- MR1 (major histocompatibility complex, class I-related): located in, EXP PMID:19416870; ISS; IEA
- GNG3 (G protein subunit gamma 3): located in, TAS; IEA
- NEDD9 (neural precursor cell expressed, developmentally down-regulated 9): colocalizes with, IBA
- EMP2: is active in, IBA | colocalizes with, ISS | located in, ISS; IEA
- UPK1A (uroplakin 1A): is active in, IBA | located in, IDA PMID:12475947
- FAS (Fas cell surface death receptor): located in, EXP PMID:8634151; IEA
- IGF1R (insulin like growth factor 1 receptor): is active in, IBA | located in, IDA PMID:2967174; IDA PMID:21543511; IEA
- GUCY2F (guanylate cyclase 2F, retinal): is active in, IBA | located in, IDA PMID:9175772
- PLCG1 (phospholipase C gamma 1): located in, IEA | is active in, IDA PMID:11331309
- SELL (selectin L): located in, EXP PMID:1371468; EXP PMID:7694420; IEA; ISS
- GPR68 (G protein-coupled receptor 68): located in, IEA; ISS | is active in, ISS
- ADCY7 (adenylate cyclase 7): located in, IDA PMID:15574428; IEA | is active in, IBA
- SNAP25 (synaptosome associated protein 25): is active in, IBA | located in, IDA PMID:16262657; ISS; IEA
- HTR3A (5-hydroxytryptamine receptor 3A): is active in, IBA; IEA
- CLIC5 (chloride intracellular channel 5): located in, TAS PMID:10793131; IEA
- SFRP1 (secreted frizzled related protein 1): located in, IDA PMID:18156211; IMP PMID:18156211
- FURIN (furin, paired basic amino acid cleaving enzyme): located in, EXP PMID:7806563; IEA
- RIPK2 (receptor interacting serine/threonine kinase 2): is active in, ISS; IEA | located in, ISS; IEA
- NT5E (5'-nucleotidase ecto): is active in, IBA | located in, EXP PMID:8340354; IEA
- CDH5 (cadherin 5): located in, EXP PMID:14672921; IEA
- BFSP2 (beaded filament structural protein 2): located in, EXP PMID:7504675; EXP PMID:7588880; IEA
- GABRA1 (gamma-aminobutyric acid type A receptor subunit alpha1): is active in, IBA | located in, EXP PMID:3037384; IEA
- AHSG (alpha 2-HS glycoprotein): located in, TAS PMID:18597635
- AOC3 (amine oxidase copper containing 3): is active in, IBA | located in, ISS; IEA; ISS PMID:9653080
- SLC39A3 (solute carrier family 39 member 3): is active in, ISS; IBA | located in, ISS; IEA
- IFNAR1 (interferon alpha and beta receptor subunit 1): located in, EXP PMID:8318540; IEA; ISS | is active in, IBA
- ANXA1 (annexin A1): is active in, IBA | located in, IEA; ISS | part of, IEA
- GABRB2 (gamma-aminobutyric acid type A receptor subunit beta2): is active in, IBA | located in, EXP PMID:17093081; EXP PMID:2548852; ISS; IEA
- OPRM1 (opioid receptor mu 1): is active in, IBA | located in, EXP PMID:10581406; IEA; ISS
- NEU3 (neuraminidase 3): located in, IDA PMID:9988745; IEA
- PECAM1 (platelet and endothelial cell adhesion molecule 1): located in, TAS; IEA; ISS
- ROCK2 (Rho associated coiled-coil containing protein kinase 2): located in, IDA PMID:8641286; IEA
- IGF2R (insulin like growth factor 2 receptor): is active in, IBA | located in, IDA PMID:2967174
- STRA6 (signaling receptor and transporter of retinol STRA6): located in, EXP PMID:17255476; EXP PMID:18419130; IEA; ISS | is active in, IBA
- AKT1 (AKT serine/threonine kinase 1): located in, IDA PMID:17202487; IEA; ISS
- ACVR2A (activin A receptor type 2A): is active in, ISS; IBA | located in, ISS; IEA
- NRXN1 (neurexin 1): located in, TAS | is active in, IBA
- SOD1 (superoxide dismutase 1): colocalizes with, ISS
- SMPD2 (sphingomyelin phosphodiesterase 2): part of, IEA
- GABRB1 (gamma-aminobutyric acid type A receptor subunit beta1): is active in, IBA | located in, EXP PMID:3037384; ISS; IEA
- GLRA1 (glycine receptor alpha 1): is active in, IBA | located in, EXP PMID:11178872; IEA; ISS
- LMBRD1 (LMBR1 domain containing 1): located in, ISS; IEA | part of, ISS
- KCNH1 (potassium voltage-gated channel subfamily H member 1): is active in, IBA | located in, IMP PMID:9524140; ISS; IEA
- UPK2 (uroplakin 2): located in, IDA PMID:12475947; IEA
- NME1 (non-metastatic cells 1, protein (NM23A) expressed in): located in, EXP PMID:9760230; IEA
- GNA11 (G protein subunit alpha 11): is active in, IEA | located in, TAS; ISS; IEA
- SLC39A14 (solute carrier family 39 member 14): is active in, IBA | located in, ISS; IEA; ISS PMID:15642354
- KCNA4 (potassium voltage-gated channel subfamily A member 4): located in, EXP PMID:1505668; IEA; ISS
- MIP (major intrinsic protein of lens fiber): is active in, IBA | located in, IMP PMID:23893133; ISS; IEA
- ITGB1 (integrin subunit beta 1): located in, TAS; ISS; IEA
- UPK3A (uroplakin 3A): is active in, IBA | located in, IDA PMID:12475947
- SELP (selectin P): located in, EXP PMID:7683458; IEA; ISS
- PPP1R16B (protein phosphatase 1 regulatory subunit 16B): located in, ISS; IEA; ISS PMID:12055102
- ANXA6 (annexin A6): is active in, IBA | located in, IDA PMID:15226301
- AP2B1 (adaptor related protein complex 2 subunit beta 1): located in, IEA | is active in, IEA
- HRAS (HRas proto-oncogene, GTPase): located in, IEA | part of, IEA
- CNGA1 (cyclic nucleotide gated channel subunit alpha 1): is active in, IBA | located in, EXP PMID:1370452; IEA
- ARF1 (ADP ribosylation factor 1): is active in, IBA | located in, IDA PMID:9006918

Genes annotated directly: is active in, IBA | located in, IEA; ISS (42):
ADRA1A ADRA2B ADRB1 ALCAM CA2 CCKBR CFTR CHRM2 CHRM3 CHRNB4 DRD1 ENPEP EPCAM FSHR HAS2 HTR2A ICAM1 ICAM3 IFNAR2 ITM2B LHCGR LPAR1 MMP14 P2RX4 PI4KA
PIGR PKP1 PLD2 PRND PRNP RAB13 RHAG RHBG SEMA4A SLC1A1 SLC22A6 SLC27A1 SLC6A13 SLC6A4 TACR2 TSHR TSPAN33

Genes annotated directly: located in, IEA (1877):
PPP5C, LSR, PTN, OR6K4, NRN1L, ADGRB2, LANCL2, HOMER2, A0ABI0P321, RYR1, THSD7A, RAB25, SLCO1B2, NOTCH4, PRKCE, OR10K1B, OR10A3I, DGKH, TAS2R16, A0ABI0P4A8, LPAR3, PRX, FRAS1, GPC1, GPR139,
VNN1, OR5B150, CD68, AAMP, NF2, LAMP2, A0A3Q1LZ90, OR5M13D, CDC50B, NDRG1, OR9A18, AMER2, LYPD1, G3N1S9, CNTN2, OR6C267, LRBA, A0A3Q1LNF2, ISLR2, OR51V1, CLEC2B, A0AAA9TAT7, VPS4A, IFITM5, HAX1,
ARHGAP19, ENTREP1, USP14, HYCC1, SLC6A17, MIC2, OR2A7, OR52E1, NCEH1, OR11H12B, ITSN1, RAPH1, OR6K2, APPL2, KANK1, RAB39A, NEU1, A0ABI0NKZ3, A0A3Q1LWV8, A0AAA9TDI6, B4GALT1, OR2AZ3B, OR5P3, CHL1, A0ABI0NXF2,
RIT1, RFTN2, ORAI3, F1MFJ1, LOC786297, LYPD3, ADCY10, A0ABI0NIK7, LTBR, ACKR4, CDK14, LOC100298064, SLC4A1, OR4C1N, ACKR2, OR8B1AJ, EFNB1, GAB2, A0AAA9TS10, OR7G49, NOTCH3, ERBIN, CDH15, ZBTB33, CLEC4A,
BMPR1B, A0AA87CIX8, OR2AT2, OR2A61, TOMT, CHMP4C, PRKD1, KCNA1, A0ABI0P5D3, OR1L4, CAMK1G, KCNS3, PCDH15, A0AA86YFQ9, GNG5, OR10T2, A0AAA9S4R5, NECAP1, UNC5A, SSPN, TAS1R1, GABBR2, MARK3, USP6NL, A0AAA9T2J4,
LOC101906111, LOC538674, TAX1BP3, RRAS2, SPRN, MEP1A, LOC104972622, OR10H4H, OSBPL6, FADD, SLC4A2, SLC27A6, OR13C3, CACHD1, IL31RA, HEG1, DIRAS3, NECTIN3, INSR, EPHB4, ESR1, FARP1, A0A3Q1NKQ0, A0A3Q1MS75, KCNT1,
OR4F1C, CKAP4, MADD, GJB6, RAB15, PARVB, VHL, SLC12A5, A0AAA9TY73, A0A3Q1LZJ8, OR9R3, TBC1D10A, LRRC55, DLG5, CCR6, SNF8, DTNB, OR8B1AE, GRIK1, OR2AV10, MESD, A0ABI0NX41, A0AAA9SDM3, STAP2, PSD4,
FLT4, PTPRT, LOC784451, APCDD1L, PAK4, PLA2G6, ZNRF3, CDK5R2, LOC104968964, LOC101907857, SLC31A1, A0A3Q1LIM9, NUMB, ATP6V1G3, CACNA1I, OR52N4, INPP5K, OR10A4, GJE1, HCN2, A0ABI0P052, MFSD2A, OR52S24B, MEGF10, CLIC6,
OR7H3, TAPBPL, OR5AC31, XCR1, SLC30A1, PPP3CB, OR10A7, DDR1, KCNC2, DCT, APBB1IP, NEU4, NOTCH2, OR2AH1, MDGA2, OR6N2, SVIL, CHRNA9, CALD1, A0ABI0P8I2, CPNE3, CD1B, CDH22, SMPD1, OR4C178,
GNG13, OR5AK29, PODXL, CLDN20, MRC1, OR10AB6, SLC6A12, SLC12A6, SEMA4G, LYPD4, FCGR2A, A0AAA9SKV1, ABCA12, MARVELD2, MEP1B, A0ABI0NNH7, RTN4R, EREG, G5E6I6, RGS8, LOC132342121, RHOJ, OR12D21, PACSIN3, GLDN,
A0AAA9TA74, UNC5B, GRAMD1C, OR52N5B, A0A3Q1MT21, XPC, RIN1, PLEKHM3, C16H1orf116, OR7A65, OR11H6, VANGL1, DIRAS1, MMP2, NRADD, ABCA10, KCNK2, DISP2, OR6C264, ITGAV, GJA9, OR52AE11, OR6C74D, OR51L15, FCRL3,
OR8K56, SPAM1, CDH8, CD274, BTC, DPP10, A0ABI0NSM4, OR4K54, A0AAA9T1H1, TENM4, OR10K1C, OR2AZ3, OR2J3, OR7A92, CSMD3, ARHGAP45, TMEM132A, MAP3K7, AQP11, SLC28A1, A0A3Q1NE32, NCR3LG1, CAVIN2, OR56A4E, DGKQ,
TNFRSF21, CATSPER2, DSG3, A0ABI0P0R9, LYSMD3, GJA4, MTUS1, SLC12A4, CRYAB, SYMPK, A0ABI0P270, LOC112441549, CARMIL2, TGM1, ACSL5, SNTG2, ABHD17B, CAVIN1, SMIM43, OXGR1, CD74, GFRAL, CFLAR, FNBP1, OR9S42,
GABARAP, HCN4, CD226, SLC4A3, STXBP3, VTCN1, SH3TC2, ARHGAP5, OR4F70, VPS37B, RAB22A, GPSM1, A0AAF6ZA83, TRPM6, FRMD8, OR12D2, ICAM5, SLC9A7, PPP1R16A, SLC17A3, DMBT1, A0AAA9SDC2, OR2J3B, FZD10, OR8B1T,
CALCR, LY6G6C, OR2A66, PHLDB2, STBD1, IL2RB, LOC615130, LRCH4, LPCAT2, LTAP1, FCGRT, CLCA2, NTN4, GPM6B, PTGDR2, KCNV2, OR51E1, A0ABI0NSL7, OR11J4, SLC38A6, MARK1, OR9A17, MELK, HCN3, OR4F14I,
A0AAA9S4W8, OR52E18, OR10H4, CD177, ABCA5, VPS28, KLC2, ABCC6, A0AAA9SAI6, MYH11, OR4A2B, ABCC2, ENPP4, LRRC32, ACAP2, SLCO1C1, CDON, LOC785080, SLCO2A1, CCDC70, PLCE1, ABHD6, DOCK8, LY6L, CD1B5,
OR1K1, ENOX1, DCST1, FCRL1, GPC2, MFAP3, LOC282685, IHH, LOC613867, LPXN, OR6C277, LRTM2, LIMS2, SLC44A1, MAGT1, CDH6, A0ABI0NW30, PRRG2, ABRA, MTMR1, OR4C10, GPR146, NOTCH1, PTPRZ1, ATP7A,
TJP1, APC, OR51A42, HS3ST3B1, A0AAA9TIL2, FXYD3, VSIG1, LY9, CD82, OR4D2D, STX2, CHMP3, SLCO4A1, IL17RC, ENTPD6, GPR35, LOC516008, OR8G3F, PTPN3, SNCA, LOC100336507, RELT, A0AAA9TQU2, OR10T1, GFRA1,
LOC786512, EMB, NTRK1, A0A3Q1LSF0, SPRED2, OR7A80, SSH1, OR9K1, JPH2, PLPP5, GRIN1, CACNA1F, CRIPTO, OR51A3, IQGAP1, EDA2R, KREMEN1, MYLK, A0ABI0P6Y1, CD79B, FYB1, CORIN, PPP1R9B, OR7C71, SPG11,
PALS1, A0AAA9RY16, SEMA7A, LOC104972581, A0AAA9RWM8, ITGA4, DGKB, EMP1, OR8G5, SPPL2B, A0ABI0NRX9, LOC786363, FCGR2B, OR2AT2B, GRB2, MPIG6B, MYMK, A0AAA9TDV9, SLA2, A0A3Q1N551, OR2A65, CLDND1, LOC107131225, OR9M1D, OR51A42B,
IZUMO3, GNG14, A0A3Q1MSC3, NTNG2, LOC616094, A0AAA9TZD9, LOC617565, CACNG4, GNB1, DAPK1, KCNA6, CAPN2, A0AAA9T194, CAP2, OR11G2, PLPP1, TM4SF1, KCNQ2, TTYH3, OGT, GNG12, AXL, LOC100299045, TTC7A, FCGR1A,
PDE6C, LGR6, OR9A2, OR4C1J, NOXO1, LRIG3, ATP23, CXCR6, GSDME, OR2A14, DKK1, OR10X1C, CRHR1, A0A3Q1MU51, UTRN, GPER1, DST, TESC, OR5H30, NGFR, TMEM63B, OR52L1, PIGU, ITGAE, SEMA4F,
DNER, KCNIP1, YES1, OR9A16, SCRIB, SORT1, DAB2IP, OR11G7, KCNG2, CDK16, SLC47A1, OR5AK7, A0A3Q1LGF2, CD86, FGFRL1, DGKZ, A0AAA9TGG0, NKAIN3, MICALL2, PKHD1, LAG3, LOC112441535, GRM7, DMD, OR3A1,
A0AAA9SHS1, C2CD5, OR2W1, YAP1, BASP1, MDGA1, A0ABI0P5K6, OR2D37, A0A3Q1M3R3, LOC530472, A0A3Q1MHM9, OR5AC26, SPINT1, OTOP3, A0AAA9SF07, OR13C1, VSIR, A0AAA9RZA0, UBL3, CLEC12A, STAB1, OR4G10, KCNA2, GRM1, A0A3Q1LWZ1,
FCRL6, OBSL1, A0ABI0NPS3, FCHO1, F6R8Z4, PTCH2, A0ABZ3NNR0, CUL3, SRGAP2, A0ABI0NKS6, GPR176, OR2BB12, OR5P6, NLRP6, LOC539323, UNC5C, A0ABI0P000, KIAA0319, A0ABI0NMB5, ITGB3, WASHC2C, GPR55, LOC507550, LOC509972, A0AAA9TWB5,
AKAP12, PICK1, OR10R3E, HCLS1, CCDC88A, MYH9, TECTB, OR11A12, PHKA1, ENO1, PKD1, SYN2, EDIL3, OR4A47AA, OR52L2, BTLA, PROM2, GJB4, PGAP6, DYNC2H1, HTR3C, NOX1, LRP8, TEC, CHMP5,
PLSCR4, TMPRSS2, HSPB1, LOC100848138, ANTXR2, CNTN3, MRGPRF, CNNM1, A0ABI0NJM3, CLCN3, SLC33A2, RHEX, GJA8, CDH9, HFE, GJC3, CDH16, PSMC5, OR13E12, AGRN, STOM, OR6E1D, OR5B140, A0AA87CIZ8, SORCS3,
A0AAA9TM58, A0AAA9SBZ5, LOC518526, FLRT3, RGMB, LSAMP, ESYT3, CAP1, RALGPS1, PRSS27, GABBR1, A0AAA9SCD8, CD27, OR6K5, OR10AA1, CYTH1, SCN8A, OR4A47R, ERBB4, SLC10A7, FCRL4, A0AAA9SBU1, SLCO5A1, F1MY67, PTPRCAP,
A0AAA9TNT4, RS1, EVC, A0AAA9S609, ZDHHC2, IL23R, CACNG2, CALN1, UBQLN1, OR51L22, A0AAA9SGJ8, TMEM102, SLC2A13, PRKCQ, CD164, ZDHHC22, A0ABI0NRY2, EXOC6, FREM2, DLL1, ANKIB1, OR7G48, CRLF2, GAS1, KCND2,
GRAMD2A, SLC7A10, SCN4A, EIF2B1, XKR9, ASGR2, OR2B37, EHBP1, OR8A1G, GSDMD, A0ABI0P7Q9, RHBDL2, OR10R2, OR9M1, DNAJC9, OR9K2, NEURL1, RAB28, KIAA0319L, TMEM126A, GRB7, CASK, GRAMD1A, DGKD, NAALAD2,
OR4D1B, A0AAA9T3B3, GPC4, CDHR1, CLNS1A, A0ABI0P0D1, NIBAN2, COL25A1, CTNNA3, IRS2, DNAJC1, OR2BB11, GJD2, SLC39A9, NECAP2, WDPCP, OR4A2H, A0A3Q1MBD8, OR2H18, TMC1, LRP5, OR4S1, GPR132, LIMS1, KIRREL1,
OR6C266, OR5D79, RUSC2, PALM2AKAP2, OR4E1, SLC61A1, RASD1, CASP8, OR52N1C, NAPA, GNAI2, ARAP1, SGCG, F1MUR8, MAP3K12, CNNM3, SKAP1, F1MJJ6, SORCS2, HSPA5, TERT, MIB2, OR9K15, A0ABI0NQF6, OR9K2F,
HHLA2, CDH12, PCDH19, F6QSX2, OR7A79, BOLA-DRA, SLC6A20, LOC782367, OR5AR1, LRP6, A0ABI0NKQ2, OR2H20, SERINC5, SCARF1, CLDN17, RIMBP2, GJC2, CACNG5, OR4D1, TMEM170B, GRIK3, SPHK1, XKRX, A0AAA9SQ86, ARHGEF28,
LRP4, LOC509761, CD1E, OR9A4, EXOC7, OR10K1, THY1, TRAV36DV7, TRAF4, PKD1L3, SLC34A2, OR4C188, RFTN1, S1PR4, IRS4, KCNK10, OR8G3C, OR10A5G, CD1A, ARHGEF11, OR52N2G, ABCB5, OR4C1, OR7G45, MCOLN2,
OR12D2G, OR8B1AK, FAM174C, INPP4A, A0A3Q1LXG6, CD36, LTA, DDR2, OR6C74C, RTN4RL1, CD8B, GSDMA, SCN5A, MMP17, EMCN, RP2, STX3, A0ABI0NS86, KISS1R, OR11G9, TRADD, OR5AL2, CELSR2, OLFM4, ANGPT1,
DLG2, ANK1, OR4D2G, ANO6, ATP10D, PTPRA, SNAP91, A0AA86XSL6, OR5T1, OR9A15, MIEN1, ANO2, OR5M3, MAGI3, ABCA6, STRN3, CACNG7, IL17RB, SLC12A1, TBC1D10B, PHKA2, PCDH1, HRH2, DRD3, TNFSF15,
FER1L5, A0AAA9TIP4, PTPRS, TNF, LAPTM5, PTK2, OR51A24, NLN, CACNG3, A0AAA9TX64, OR10H2B, OCRL, PARD6A, OR10K2, NPHS2, CNTFR, KRT1, OR5V1, OR2AG1, LOC615853, OR12D20, TRAV41, ARHGAP35, OMG, GLIPR1L1,
PIK3CG, A0AAA9RRR1, CDH20, PRKCH, ABCA9, ARHGEF15, ATP1A4, ABCA4, NLGN1, A0AAA9TMK7, CHMP1B, STIM2, ADGRA2, SLC23A2, NLGN2, CASKIN2, PTPRC, PKDREJ, VASN, GNGT1, FLRT1, PTPRD, ICOSLG, IL13RA2, SGK1,
FMNL1, TNFSF18, MUC1, OR52Z17, TXNDC11, OR52E1B, OR51F23, PDPK1, ATP11C, SEMA6B, OR8G3E, PLXNA4, ITGB8, NRSN2, A0AAA9S570, CXCR5, OR10AL40, TAOK3, DVL2, POLE, INSC, OR7A118, ENOX2, ATP1B2, LY6D,
OR5H13, A0AAA9TR52, COL6A2, SLC44A5, ASTL, NCMAP, PRSS8, CHMP6, LOC526989, A0AAA9RUM1, CD84, KLRK1, RAB11FIP2, LOC788175, JAG1, TMCO5A, OR4D2B, VSTM5, FGFR3, SLC40A1, OR4A2, IL1R2, ENAH, TMEM127, INPPL1,
LOC789275, PCDHB11, TTC17, OR5D77, WDR54, FZD9, CDH26, C1H3orf52, ITGB7, A0A3Q1LVR5, OR11J13, GPR161, CD3G, COPB1, ERBB2, COG3, OR4A47AC, RRP12, PIK3AP1, RXFP1, GOPC, OPN5, ALKAL2, RASA4B, LOC789732,
FCER1G, SNTB2, APH1A, PTCHD1, TNFRSF12A, NCAM2, CSF3R, CCNY, LOC781726, NRG4, NHERF2, SLCO3A1, OR4L16, OR4C1L, LYPD6, GJA10, NISCH, OR11G29, CDH24, XPNPEP2, CADM2, AHNAK2, ESYT1, CXCR1, MFAP3L,
A0AAA9SVX9, NCKAP1L, RAB35, LOC786489, CACNG8, KCNQ1, OR51V1D, AXIN1, EFR3B, TNFRSF11A, OR4E2, SHANK1, EPB41L1, CCR9, OR56A3, E1B780, OR10J3, PROM1, MLC1, OR4D2, OR9G1, RXFP3, CSF1R, RFFL, A0AAA9SNT8,
SPIRE2, KCNN4, MUC15, GPRC5B, OPN4, TM4SF20, LOC534578, NSMF, SORBS1, KCNJ1, A0AAA9U1D2, ARHGEF7, A0ABI0NTL3, CACNA1A, SDCBP, A0AAA9SLU0, GPSM2, NHSL3, RASAL3, PLGRKT, RGS13, A0AAA9S4B0, DCHS1, OR8B1AI, MARK2,
TFRC, JADE1, PRTN3, A0ABI0NR55, OR7D2, KCNC3, ILDR1, OR8G5B, FCHSD2, LEPR, OR11H4, OR2U5, DSG2, AJAP1, TREM2, CD109, RELN, OR13E10, G3N2D7, SLC16A10, OR51AC4, ITGB5, OR6C3, IL13RA1, ADAM11,
A0ABI0NV26, NTRK3, A0ABI0NP73, CDHR5, OR5M9, OR51V1B, A0A3Q1MIT3, GPRC5D, A0AAA9T087, CCR7, G3X7I5, FBXL2, TNFSF10, GRN, OR2G7B, SLC19A1, SGCD, LOC512286, OR10J2, LOC785236, CACNA1S, CDH7, SLURP1, GNG8, OR10X1D,
PICALM, OR9S43, OR2A67, F6S132, PTPRO, SLC47A2, KCNQ4, A0AAA9T522, MFRP, CCR10, NIPA1, A0ABI0NVV3, DSCAML1, ITGA6, ATP1B1, OR52N4I, A0AAF6Z7L1, PARD3, OR4D2F, DSG4, CATIP, SCNN1D, A0ABI0NT12, A0A3Q1N9C3, IGSF11,
CLRN1, UPK3B, TBC1D10C, A0ABI0P7L9, LOC787679, OR6C2, DLG1, OR4L19, KLK7, CACNG6, RAB4B, ADAM12, A0ABI0NKJ8, LOC785858, SORBS2, KARS1, TULP1, PTP4A3, OR8G3B, OR2AG1G, OR6C282, OR1S7, A0AAA9RSP1, KCNIP3, TMEM266,
FNTA, DOCK5, OR10AL43, FRS2, RNF146, ARHGAP10, RALBP1, OR6C35, ABCA1, ELAPOR1, OR10AA1C, A0ABI0P3H1, A0ABI0NSD9, SHH, SLC9B2, CDC42BPB, OR6K6, SLCO2B1, SCUBE1, STAB2, OR10A5L, A0ABI0NUD1, S100A8, PRKCD, A0ABI0NUZ2,
CTLA4, NID2, SLC31A2, A0AAA9T075, OR10H4T, HCN1, ARPC2, SLC12A7, OR13E1, GAPDH, HSD17B8, OR6C1N, OR9S37, A0AAF6YHR7, ADGRL4, SPTBN1, OR1L13, STXBP5, A0ABI0P114, KCNB1, ALOX15B, NRG2, PRR7, LRRC38, PLCG2,
SLC8A3, OR52S24, XK, ORAI2, CACNA1D, CASP1, CLCN2, MOSMO, SLC45A4, A0ABI0NZ69, SDK1, RACGAP1, L1CAM, LIPI, CD22, ADD1, PIP5K1A, CD40, LRRK1, GSN, RIPK1, GPR26, KCNS2, FGF10, A0A3Q1LP44,
FNBP1L, OR10J1, A0AAA9T3F0, LOC101904063, OR4C3, DHH, IGSF5, PARVG, A0A3Q1M0Q9, EXOC1, A0ABI0NZT2, OR52N2, PRKAR1B, OR1J6, CLEC5A, LY6G6F, GJB5, ADCY2, TRAT1, OR5B144, F11R, OR4A47V, ADIPOR2, OR10H4I, PKN1,
GRIN2A, VAV3, ARRB2, AHNAK, CLDN9, LOC112443512, OR11A1, TNS2, GGT5, OR9K2J, FAIM2, TMEM87A, LITAF, OR4K16P, ANO1, FZD4, XKR5, YWHAH, A0AAA9TZD4, FGFR2, SDE2, PIEZO2, ANO5, SPRED3, PIGN,
CABP7, KL, CPO, SLCO6A1, CLMP, CCR8, ASH2L, OR9S30, G3MXM7, ATP10A, ABCB11, GP6, ITCH, SLCO4C1, CD1D, RNF167, ITGA8, OR13J1C, TSPAN9, KDR, A0A3Q1MXY7, A0AAA9TDN3, OR8B72, A0AAA9S2E5, SGIP1,
SMURF1, CDH17, A0AAA9TYF3, ADAM23, PODXL2, MAPT, KCNG4, CACNA1G, PIK3R5, AMN, PSKH1, CAPNS1, NHERF4, A0A3Q1LI44, EPRS1, A0AAA9THP6, CFAP410, NF1, AJUBA, OR6C69G, C21H14orf180, OR2H19, OR13J1B, SNAP23, LOC101906045,
LOC112443864, KLB, OR4F1, CHRM4, CD99L2, LTB4R2, ACTL6A, ENG, PPP3R1, SLC2A9, TRAF6, NPC1, AR, SLC36A2, GPC5, PLIN4, SOCS7, TRPM3, KCNG1, A0AAA9TJX2, CD247, G3N1M0, BAIAP3, ITGB4, OR9G4,
GPR63, CDH10, A0AAA9TBX1, OR5H33, KRAS, RGS1, C8A, OR56A9, LOC100125266, TECTA, A0A3Q1M5F5, A0AAA9SXU0, SORL1, APC2, OR2A69, PPP2R5A, PLXNA2, ATG3, OR10AK15, GPC6, GLP1R, P2RX3, PTPRE, PLEKHH2, OR9G3,
OR51Q1, CUL7, SMURF2, LOC787102, A0ABI0NTB7, PLCH2, A0A3Q1MN65, KCNA3, OR4F13, OR4C1E, A0AAA9TUD4, IL21R, NCF1, FLRT2, ATP11A, KCNG3, KCNH2, IL13, SLCO1A2, EWSR1, OR4F14J, ITGA2, PTPRG, CDH18, EPB42,
TGFBR3, CLEC4G, IGSF8, CADM1, CDH4, ABCG1, XG, TULP3, G3X712, PALS2, A0AAA9RXA1, EFR3A, A0AAA9U0R7, VCAM1, MUC13, BLK, OR9G4D, A0ABI0P075, GOT2, OR8H14, SLC46A2, SLC12A9, OR10AK7, IL1RAPL1, RHPN2,
PXK, IL12RB2, TMEM74, SGCB, ANKRD13B, PLXNC1, FLT1, ITGA3, ADCY3, LOC112442728, A0AAA9SSJ5, OR7A87, HEPACAM, RGS6, SEZ6, OR2A70, EVI2A, ATRN, ITGAM, RC3H1, A0AAA9S591, OR6C1S, STK32A, CATSPER1, DCBLD2,
A0AAA9SEZ0, LPAR5, A0A3Q1MQ28, TNFRSF8, TNFSF11, ESYT2, SULF2, LRFN3, HPN, MAPK8IP1, OR7A10, CDHR2, OR2AG1E, LOC100337081, NKD1, A0AAA9RWS1, ASAH2, ANKRA2, APLP1, CSF1, KCTD3, VEPH1, SPRED1, A0AAA9TGE7, SDCBP2,
OR3A2, LOC504861, SLC5A2, GNG7, OR4F14H, SNX5, LOC132342092, TNFRSF18, HARBI1, FGD1, A0ABI0NR53, KCNQ5, CEMIP2, DAGLA, SLC16A11, ABCA3, GLRA4, MIC1, OR5D14, ABCB4, DOK7, NKD2, OR8K61, TMPRSS5, GPHN,
RASA1, A0AAF6DLL2, SWAP70, A0ABI0NS84, DIAPH3, OR8H15, GPR156, ACVR1B, LILRA4, NFASC, LRRC52, NTNG1, A0A3Q1LUE9, SLC7A7, LOC529196, IL21, LOC112441635, PCDH7, CCDC93, OR11G2B, OR56A3H, NRCAM, OR1L8F, KCNH6, CRHR2,
FZD2, GPR119, PSTPIP1, PRSS42, TLN1, SCN9A, SDK2, LOC100847268, ANK2, NOS1, CLCN5, A0AAA9TJH7, EXOC6B, PTPRU, OR5V2, DNAJB4, CXCR2, FHL1, PSEN2, NEDD4, ATP1B3, OR10A5, STOML1, ARRDC1, OR8B1R,
TTC7B, ARHGAP17, ABCA7, OR11J6, OR4F58B, PARM1, OR5M11, OR1S8, OR5H29, PRKAR2A, SLC7A2, OR56A3G, PRTG, LOC100300059, BRCA1, MVB12B, OR4G21, LOC518422, TNFSF14, RGS2, EPHA5, OR6C33, PLD6, AMIGO2, A0A3Q1NCW4,
DOK2, G5E5V1, A0AAA9SEV5, A0ABI0NK42, IL15RA, MAG, PDE9A, S100A10, IL6R, OR12D2F, PKD2L1, DAPP1, TREML2, XPR1, STAMBP, FAT1, SLC9A9, RALB, PTCH1, LNPEP, TMEM219, PLXDC1, SYTL1, AQP10, CPD,
A0ABI0P604, LOC786553, LIPH, MRAP2, PCDH17, OR7G47, PARD6B, OR2B8K, CPLX3, OR3A2C, OCLN, FRMPD1, PALM, G3MWM3, PRKD3, OR52N2H, SYNE2, MYO1G, GDF5, A0ABI0NWR5, CARMIL1, A0AAA9SV75, PRKAR2B, DOK3, OR51A5,
KCNS1, A0ABI0NKX0, GSK3B, KCNA5, G3MWX2, OR2A62, OR8A1D, G3MZE0, OR12D23, MACF1, MARCHF7, ARAP3, SEZ6L2, OR5D18, LYPD6B, MAGI2, A0A3Q1MIN7, OR9S23B, OR12D3, OR4F73, TNFRSF13B, VSTM4, ITGA2B, DUOXA1, CDH11,
ART3, SGCZ, DLG4, LYPD2, CISH, OR8B1AH, LOC790255, ADGRV1, OR2J1, RHBDF2, DSCAM, CD4, OR11H7, OR4F1D, GNG11, LOC515755, TFR2, GPR27, OR2R3, IL6ST, TRPM4, ITGA11, ATP6V1D, PPP2CA, TMC6,
SMPD3, KCNC1, NMT1, MISP, REM2, FRS3, PTPRM, S100A12, SLC41A1, OR9S39, LOC790181, OR52AE12, OR51K7, OR5M10, OR12D18, OR9S43B, JAML, TMEM47, SYVN1, SMAD3, FMNL3, G3X693, CAPRIN2, S1PR2, PDGFC,
MLKL, E1B764, GJA5, OR9A7, GNGT2, ARHGAP22, SLC30A10, FER1L6, LRRC26, EPS15, OR2AG2, A0A3Q1M576, F1MH40, CSNK1D, OR7A105, HHIP, LIFR, OR5V1C, KCND3, RHOQ, CRK, NRG1, RAB19, OR5B2, ARHGEF1,
PLIN2, MAP1B, SLC50A1, LRATD2, FXYD5, OR9S36B, OR10X1, GUCY2C, SLC9B1, TMEM63A, GHRHR, HTR7, CLEC2D, OR5B145, ATP2B2, SUSD3, G5E604, MPP4, VAV2, A0ABI0NY98, CDH3, MYO10, A0ABI0NSB2, OR2J3D, CD3D,
CD6, STX7, TGFBR2, GPAM, TMEFF1, OR8G3D, OR4K13, ANK3, OR4C185, LRIG2, OR51F16, A0ABI0NNM2, CAPNS2, GPR20, GSDMB, CARD11, OR10AB2, LRFN2, KCNV1, IGDCC4, CNGB3, ZMYND19, KCNIP2, SLC17A8, OR52E4,
SPIRE1, GJB3, GH1, ERAS, OR6Z3, PCDHGC3, POPDC1, SYNJ2, BOSTAUV1R418, OR4F14G, ITGA1, LRIG1, OR4C10G, OR4D2E, NRG3, OR2A12, OR8B1AN, ARVCF, ARAF, DVL1, OR6Z9, OR4C1F, CD34, OR7A83, LOC101904413,
MTSS2, GPC3, A0A3Q1LWN2, A0ABI0NKV2, RAB23, PHKB, PTPRJ, A0A3Q1N0L1, PLEK2, CEMIP, A0ABI0NPD7, ADGRL2, TLR7, MCOLN3, SCEL, CAV2, ANO9, AKTIP, CADM3, OR6E1C, PIEZO1, STK17B, PVR, SSTR3, ARF6

GO term: plasma membrane
The membrane surrounding a cell that separates the cell from its external environment. It consists of a phospholipid bilayer and associated proteins.
Identifier: GO:0005886
Synonyms: cell membrane; cellular membrane; cytoplasmic membrane; plasmalemma
Parent terms: is a membrane; part of cell periphery
Child terms with annotated genes: cornified envelope (27); immunological synapse (32); phagocytic cup (20); external side of plasma membrane (223); cytoplasmic side of plasma membrane (104); lateral plasma membrane (43); extrinsic component of plasma membrane (66); leading edge membrane (116); cell trailing edge membrane (1); growth cone membrane (4); sarcolemma (85); cell body membrane (9); tetraspanin-enriched microdomain (6); sperm plasma membrane (13); plasma membrane region (926); plasma membrane protein complex (456); apical plasma membrane urothelial plaque (4)
